Organism: Homo sapiens
Source: ChEA3 tissue library, pancreas
Content: genes co-expressed with the factor in samples of this tissue

Co-expressed genes (300):
CAPN10 RHOT2 UBALD1 RAB40C BRF1 CAPN15 ZNF205 EME2 TSC2 BRAT1 WDR90 DGKQ C1orf159 HGS ZGPAT CACTIN CLCN7 INTS11 OGFR ZFTRAF1 DDX51 KMT2B LIME1 ZNF276 HDAC10
MAPK8IP3 SPSB3 ANKS3 PKD1P6 LMF2 TMEM259 TEPSIN PIGQ CIAO3 RABEP2 FAAP100 MIGA2 PACS2 REXO1 SH2B1 MROH1 SIRT7 DHX34 FBXL8 UCKL1 ABHD17A PPP1R16A TRABD FCSK LRRC14
POLM STK11 D2HGDH ZBTB48 RTEL1-TNFRSF6B ZNF335 NRBP2 TUBGCP6 TECPR1 FBXW5 ANAPC2 PNKP ELMO3 ZMIZ2 ZNF707 SLC12A9 SELENOO NFKB2 MIB2 LZTS2 APBA3 ARFGAP1 PNPLA2 SPPL2B FLYWCH1
FASTK PPP1R12C CTBP1 GSDMD MAP3K11 PIDD1 ZNF500 ZDHHC8 FBXL6 POLRMT LCAT TRMT2A AP5Z1 EML3 AC093838.4 GLI4 ATAD3B DENND6B VPS9D1 ANKMY1 TCIRG1 DUS1L DGAT1 AGAP3 ARHGEF1
FZR1 ARRDC1 KLHL17 SNAPC4 HSF1 STK25 ZNF213 CLASRP RHBDF1 ADCK5 RFX1 TRIM11 KIFC2 TAF1C TELO2 IDUA SHROOM1 TBC1D17 GRK2 AXIN1 CEP170B PLEKHH3 MIIP SBNO2 RHBDF2
ANKRD13D SLX1A TAFAZZIN PFKL ADAT3 ZNF513 DCAF15 CCDC142 SH3GLB2 ATP13A1 ZNF653 ATG2A MNT FHOD1 LRRC56 MED25 DGKZ SLC8B1 WDR13 GGA1 RNF31 SCNN1D SAMD10 ACAP3 CPSF1
MTA1 RNF207 MAN2C1 ARHGEF16 CROCC AC141586.5 SCRIB UNKL CSNK1G2 FHIP2B INPP5E MTG2 RECQL5 LZTR1 WASH6P MICALL2 GET4 CNKSR1 ANKRD11 TSEN54 BICRA MED15 MIER2 DVL1 RASSF7
SHARPIN ABCC10 LRFN4 SLC26A6 IL17RC WDR24 RNPEPL1 SIGIRR ZNF316 PROSER3 CCDC57 CCDC9 XAB2 FAM193B MZF1 MAU2 RFNG ZNF598 ARHGAP27 ENGASE WASH2P NAPRT PRR12 RP11-1212A22.1 KMT5C
SBF1 WDR81 MAMDC4 IGHMBP2 PLEKHN1 SLC26A1 AGAP5 RTEL1 ZNF526 MAP2K7 TNK2 SLC27A1 PICK1 SLC75A1 DENND4B CENPT TRPM4 AGAP4 NPEPL1 PLXNA3 OSBPL5 CDK10 TNFRSF14 ZNF444 SIRT6
MVP SPATA20 MRI1 RP4-583P15.15 AMDHD2 TNRC18 CICP14 TSNARE1 FBF1 SIX5 STK11IP FCHSD1 TRMT1 ANO8 DOCK6 LRSAM1 FHIP1B PRR5 LLGL2 ABCB8 TYK2 NDOR1 FAM3A ZNF517 RRN3P3
XRCC3 DMWD PRKD2 ATG4B RHPN1 WASH7P NEK8 TRADD SLC39A13 HDAC7 BCAR1 SF3A2 NECAB3 ADAMTS13 PILRB PCED1A SPNS1 GDPD5 PLXNB2 TBC1D10B PHKG2 JMJD7-PLA2G4B TRAPPC14 PLEKHM1P1 PHYKPL
SYMPK RP11-274B21.3 HEXD ZBTB7B SSH3 ALDH16A1 ARFRP1 MGRN1 ULK3 TRMT61A TMEM86B PHRF1 AGAP6 SULT1A3 PML COQ8B DNASE1L2 CYBC1 EPS8L2 SIN3B IRF7 CEP131 NUMA1 CRACR2B SAP25

Transcription factor: E4F1 (E4F transcription factor 1)
